Organism: Macaca mulatta
Source: Gene Ontology annotations
Aspect: molecular function
Evidence codes: ISS sequence or structural similarity

Genes annotated directly (1):
- HMGA2 (high mobility group AT-hook 2): enables, ISS

GO term: MH1 domain binding
Binding to a MH1 (MAD homology 1) protein domain. The MH1 domain is found at the amino terminus of MAD related proteins such as Smads and can mediate DNA binding in some proteins. Smads also use the MH1 domain to interact with some transcription factors.
Identifier: GO:0035501
Synonyms: MAD homology 1 domain binding
Parent terms: is a protein domain specific binding
